Organism: Homo sapiens
Source: Harmonizome dataset DGIdb Drug Targets 2026
Set type: drug
Association: protein-drug associations by data aggregation and curation
Measurement: association by data aggregation

Genes (16):
- STEAP1 (STEAP family member 1)
- TUBA1C (tubulin alpha 1c)
- TUBB2B (tubulin beta 2B class IIb)
- TUBA3E (tubulin alpha 3e)
- TUBA3C (tubulin alpha 3c)
- TUBB4A (tubulin beta 4A class IVa)
- TUBA4A (tubulin alpha 4a)
- TUBB3 (tubulin beta 3 class III)
- TUBB6 (tubulin beta 6 class V)
- TUBB8 (tubulin beta 8 class VIII)
- TUBA1B (tubulin alpha 1b)
- TUBB4B (tubulin beta 4B class IVb)
- TUBA1A (tubulin alpha 1a)
- TUBB2A (tubulin beta 2A class IIa)
- TUBB1 (tubulin beta 1 class VI)
- TUBB (tubulin beta class I)

Gene list: VANDORTUZUMAB VEDOTIN
Link: https://dgidb.org/results?searchType=drug&searchTerms=VANDORTUZUMAB VEDOTIN
